Organism: Aspergillus nidulans FGSC A4
Source: Gene Ontology annotations
Aspect: cellular component
Evidence codes: IBA biological aspect of ancestor; IEA electronic annotation

Genes annotated directly (3):
- ANIA_06890 (putative UV radiation resistance protein (UVRAG)): is active in, IBA
- ANIA_00275 (putative L-cystine transporter): located in, IEA
- ANIA_10190 (Atg14 domain-containing protein): is active in, IBA

Further genes annotated to more specific terms (120):
mon1, ANIA_03472, ANIA_09165, ANIA_02651, ANIA_07510, ANIA_05876, ANIA_00015, ANIA_10986, ANIA_03168, npc2, ANIA_05821, ams1, ANIA_07173, ANIA_02288, ANIA_01240, atg22-1, ANIA_03665, ANIA_04912, mch1, ANIA_00471, ANIA_04990, ANIA_03408, ANIA_05632, ANIA_00225, ANIA_09464,
azgA, ANIA_08102, ANIA_10338, ANIA_10221, ANIA_05198, ANIA_01423, ANIA_08340, ANIA_00201, ANIA_10682, ANIA_01133, ANIA_02669, ANIA_10115, ANIA_11070, ANIA_02876, ANIA_02053, ANIA_01576, ANIA_04416, ANIA_05350, ANIA_03898, ANIA_04408, ANIA_03927, ANIA_04615, ANIA_06986, ANIA_08488, vac8,
ANIA_10166, ncr1, cp1, ANIA_10791, ANIA_08150, cps1, ANIA_05083, ANIA_02679, ANIA_07314, ANIA_02070, ANIA_00831, ANIA_01211, ANIA_01335, ANIA_10351, hmt1, pkaA, ANIA_05856, ANIA_05720, atg22-2, ANIA_00301, ANIA_05857, ANIA_02934, avaA, ANIA_01148, ANIA_07729,
ANIA_04925, ANIA_05606, ANIA_11244, vp16, ANIA_00890, ANIA_10563, ANIA_05683, yvc1, ANIA_04019, ANIA_11208, ANIA_01545, ANIA_07839, schA, atg1, uapA, ANIA_02531, ANIA_08796, ANIA_02418, uapC, ANIA_10849, ANIA_00110, cpyA, ANIA_06623, ANIA_06118, ANIA_00953,
ANIA_03888, ANIA_07879, ANIA_07721, atg18, ANIA_03681, ANIA_01426, AN5812, ANIA_04718, ANIA_07272, atg8, tor, ANIA_01766, ANIA_04235, ANIA_06544, ANIA_10637, ANIA_04477, ANIA_04904, ANIA_04018, ANIA_02903, ANIA_10804

GO term: lytic vacuole
A vacuole that is maintained at an acidic pH and which contains degradative enzymes, including a wide variety of acid hydrolases.
Identifier: GO:0000323
Parent terms: is a vacuole
Child terms with annotated genes: fungal-type vacuole (121); lytic vacuole membrane (83)
